Organism: Homo sapiens
Source: ChEA3 tissue library, circulatory
Content: genes co-expressed with the factor in samples of this tissue

Co-expressed genes (300):
ACACB, PLIN4, TRARG1, KLB, TIMP4, ACSL1, PLIN1, GAPDHP54, LILRB5, GPD1, SLC19A3, RP11-813P10.1, LEP, DGAT2, RHOU, KCNK3, FGF10, ABCD2, AOC4P, RP11-777B9.5, ADIPOQ, CD209, SEPTIN14P21, LVRN, MTARC1,
RBP4, PPARG, ITIH5, PCK1, DTX1, PTPRT, TF, SLC16A7, GPAM, PEG3, TMEM132C, AOC3, TBCAP2, TMEM236, RPS16P5, MTATP6P23, RP11-648O15.1, KRT222, SGK2, PPP1R17, CIDEC, RP1-27C22.1, S100B, SLC1A3, F13A1,
UNC79, ALG9, YES1P1, FOXP2, BNIP3P19, CNTFR, MTND2P15, C7, CDO1, MRC1, RP11-454F8.2, RP11-708L7.9, UCP1, SAA2, RPL17P19, LCN15, PLAAT5, LGALS12, SYN2, LBP, LILRA6, ABCC6, SACK1F, CA3, GPM6BP1,
GPM6BP2, PRKAR2B, LILRA3, AC008132.13, C2orf81, C6, FCGBP, UGT1A1, IGSF21, ZNF385D, LILRB1, RP11-115A14.1, THRSP, LIPE, RP11-404G16.2, CKMT1B, DEFB132, AC002366.3, CDR1, DNAJB7, GPR83, PDE4D, LILRA1, ELOVL6, ADAMTS19,
STON1, NEURL1B, GATM, AC091492.2, CFAP92, DCLK1, LPIN1, FCF1P5, ANGPTL8, ACSS3, SAA1, CKMT1A, GYG2P1, MARCO, GLUL, CD33, GRK3, SYNE3, DRD5, P2RY12, AQP7, ALDH1L1, CATSPERG, BHLHE23, ZC3H12B,
ZNF714, HYKK, AZGP1, MTCO1P5, NCOA1, ADGRE1, AC004911.2, FADS6, PDE6A, OFD1P6Y, GHR, CTB-134H23.3, TSPAN19, TSHZ2, PTGER3, RBMS1, MAPT, CHL1, ADRA1A, KIR3DX1, CA5B, IGF1, NPFFR1, AMD1P4, RP11-632K20.7,
NUGGC, CAPS, CEACAMP2, PCDHB11, RP1-229K20.9, SEC14L6, CD300LG, FRRS1L, MTND4LP12, ACVR1C, BMS1P17, GRIN2B, WHAMMP3, TRDJ4, LRRC25, GRID2, FFAR4, RP11-549L6.2, ABCA10, PLXDC1, REV3L, FAM9C, NAMPT, C15orf40, PDE3B,
RP3-354N19.3, NIBAN3, MRPL42P6, RP11-680L20.1, SRSF12, RP11-712L6.8, SAG, KCTD10P1, RP11-428I12.1, RP11-701P16.3, RP11-307A17.2, SLC5A9, SERPINA15P, FAM106A, CDH19, LONRF2, ADAMTS9, CLMN, SIK2, BDH1, ZNF273, MTND4LP18, PGCKA1, C3orf70, RP11-583F24.5,
SERINC5, APOL6, ZBTB20, ECHDC1, RREB1, DNAJC27, TVP23A, METTL21A, CHRNA7, ZC3H12D, FUT2, PHYKPL, AC096921.2, DNAH7, SYT5, MYCBP2, ZNF527, MTND4LP9, XKRYP1, XKRYP2, CES1P1, NCMAP, SLC27A5, PDK1, AC005730.2,
SLC14A2, CCR4, MAP3K13, ZNF556, SPDYE16, FBXW12, PCDHA10, SFXN2, RP11-131K17.1, TFAP4, PDE8B, HSPBAP1, MYO18A, GTF2IP7, TC2N, ZNF891, PIK3AP1, TYW5, POLR2J3, CA5A, CHRM5, SPDYE5, ADCY2, RNF157, AC005105.2,
ACER3, CLEC4G, PDE1B, SLED1, RP11-456J20.2, ABHD12B, WDR93, AC138517.6, NANOGP3, CRYBG3, GLB1L3, VASH2, SCD, LRRC74B, RP11-9J18.1, LILRA2, CYTH4, XKR5, CYP8B1, NWD2, WDR17, SLC4A5, RP11-169L17.3, NPIPB4, TIAM1,
GADL1, FABP4, ZNF674, XKR4, AMELX, ANKRD20A19P, FAM221A, SLC25A16, PEX11A, LRG1, G6PC1, NOVA1, SPDYE1, AGO3, KAZN, HSPA7, CATSPER2, AC156455.2, MDM4, RP5-1000K24.2, RP11-74M13.4, HINFP, SHISA6, CTD-2037K23.1, SCAND2P

Transcription factor: MLXIPL (MLX interacting protein like)
